Organism: Homo sapiens
Source: Enrichr library Azimuth 2023
Set type: marker genes of a cell type
Resource: https://azimuth.hubmapconsortium.org/

Genes (9):
- RELN (reelin)
- COL3A1 (collagen type III alpha 1 chain)
- SFRP1 (secreted frizzled related protein 1)
- DCN (decorin)
- HSPB6 (heat shock protein family B (small) member 6)
- COL1A2 (collagen type I alpha 2 chain)
- COL6A2 (collagen type VI alpha 2 chain)
- IGF2 (insulin like growth factor 2)
- ALDH1A1 (aldehyde dehydrogenase 1 family member A1)

Gene list: Fetal Development-L2-Pancreas-Stromal Cells
